Disease: mitochondrial complex IV deficiency nuclear type 2
Species: Mus musculus
Database: Alliance of Genome Resources disease annotations
Description: A COX deficiency, infantile mitochondrial myopathy that has material basis in compound heterozygous mutation in the SCO2 gene on chromosome 22q13.
Identifier: DOID:0080357
Synonyms: CEMCOX1; fatal infantile cardioencephalomyopathy due to cytochrome c oxidase deficiency 1; fatal infantile cytochrome c oxidase deficiency with cardioencephalomyopathy; MC4DN2
Parent terms: is a COX deficiency, infantile mitochondrial myopathy; is a autosomal recessive disease
Evidence codes: IEA electronic annotation

Associated genes (1):
- Sco2 (SCO2 cytochrome c oxidase assembly protein): implicated via orthology, IEA based on SCO2 (Hsa)
